increased protein localization to microtubule plus-end
Schizosaccharomyces pombe, PomBase single-locus phenotype annotations

A cell phenotype observed in the vegetative growth phase of the life cycle in which the localization of a protein to the plus ends end of microtubules is increased.

Identifier: FYPO:0007131
Synonyms: increased protein localisation to microtubule plus-end; increased protein localization to microtubule plus end; increased protein localization to microtubule plus-end during vegetative growth
Parent terms: is a increased protein localization to microtubule cytoskeleton during vegetative growth

Genes whose perturbation gives this phenotype (2):
- nda3 (beta-1 tubulin): nda3-TB101 (amino_acid_mutation, Not assayed or wild type, microscopy) PMID:33925026
- mal3 (microtubule-binding protein Mal3): mal3-Q89R (amino_acid_mutation, Not assayed or wild type, microscopy) PMID:22134091
